microRNA set: neuropeptide hormone activity (GO:0005184)
Species: Mus musculus
Database: miEAA, GO Annotations indirect mature

microRNAs (8):
- mmu-miR-543-3p
- mmu-miR-1a-3p
- mmu-miR-135a-5p
- mmu-miR-24-3p
- mmu-miR-135b-5p
- mmu-miR-26a-5p
- mmu-miR-324-3p
- mmu-miR-335-3p
